Transcription factor: ZNF284 (zinc finger protein 284)
Species: Homo sapiens
Database: ChEA3, Enrichr query co-occurrence library
Content: the 300 genes that most often appear with the factor in gene lists submitted for enrichment analysis

Co-occurring genes (298):
EGR1, ZNF223, ZNF234, ZNF224, ZNF226, ZNF222, ZNF221, ZNF528, ZNF227, ZNF585B, ZNF404, ZNF233, ZNF573, ZFP14, ZNF285, ZNF155, HOOK2, DUSP5, PXDN, ZNF607, ZNF235, ZNF283, RNF141, ZNF45, ZNF570,
ITM2C, HOOK1, ZNF260, DDIT4, PDPK1, ZNF112, ZNF432, ZNF229, ZNF345, FOS, ZNF420, CXCL10, SMIM29, ZNF594, ARHGAP42, HHAT, ZNF529, ZNF320, CADPS2, ZNF585A, ZNF615, ZNF83, BHLHE40, ZNF493, CXCR4,
NCOA3, ZNF256, IFI44L, AURKB, ZNF571, TP53INP1, ZNF577, ZNF350, DLEC1, ZNF606, ZNF567, FGFR1, KLHL24, ZNF568, POLR1G, ZNF383, TXNIP, ZNF382, ZNF550, ZNF793, HMOX1, XK, ZFP3, ZNF610, ZFP30,
POPDC1, FST, ZNF91, ZNF780B, ZNF117, GDF15, SYNE3, THBS1, VSIG2, MLF2, GNPDA1, ARRDC3, ZNF780A, SLC7A11, FBXO32, SESN3, BCL6, PMAIP1, ZNF829, LRIG1, IL6R, ZNF43, COL5A1, NBEA, FNBP1L,
ZNF506, ZNF600, EPHA4, IRS2, ZNF700, SERPINB8, LPAR1, IFIT2, ZNF253, ZNF439, C3, ZNF302, ZNF836, PIGU, MELTF, CCNE2, DPYSL2, ZNF107, ZNF429, ZNF623, CYBRD1, PLAG1, SAMD9L, SYTL2, RORA,
ZNF140, CREBRF, RHOB, VCAN, ZBTB20, SRGAP1, LAMP3, ZNF566, ZNF737, ZNF701, ZNF790, ZNF347, ZNF415, ZNF417, ZNF268, ZNF772, COLEC11, UGCG, PLK2, RETREG1, CEMIP2, IFIT3, ZNF300, ZNF329, SAMD9,
SPRY2, PBX1, SLC40A1, PKN1, ARID5B, TCP11L2, LCOR, MXI1, ZNF572, ZNF470, ZNF527, ATOSA, ZNF813, RIGI, JUN, ID3, FADS1, DUSP12, ZNF880, AHNAK2, CPA4, FAT1, TSC22D3, LGALS12, SLFN5,
AHR, ZNF480, ZNF322P1, ZNF416, VLDLR, FZD9, DMD, OSER1, PIK3R1, ZNF468, ZNF141, ZNF441, MAFB, SLC16A4, PDK4, VEGFA, IFIT1, DDX60L, DDR2, HMCN1, ZNF625, TSPYL2, IGFBP5, FBN1, TTLL7,
DHRS3, ANTXR2, CREB5, ZFP28, PCDHB16, MATN2, GRAMD1C, METAP2, ZNF419, SLC2A3, ITPR2, KRCC1, ARRDC4, ZSCAN18, FOSB, SERTAD1, ID2, USP49, STAMBPL1, ZNF10, LFNG, PTP4A3, CDKN1A, LOXL2, WEE1,
SSBP2, LMO7, MYC, FEM1C, SETBP1, ZNF546, ZNF239, ZNF608, ZNF530, ZNF431, ZNF461, ZKSCAN1, TIMP2, FMO4, PAG1, IFI44, KIT, FAM13A, NR2F2, SOX4, ARHGEF3, KLF9, ZNF331, ZNF175, ZNF563,
GPNMB, SOCS3, JAG1, PRKCSH, ZFP82, ZNF12, ZNF189, ZNF605, ZNF544, ZNF763, CCN2, ISG15, TGFBR3, TMEM170B, TNFRSF21, PDCD4, ZNF502, ELAPOR2, ZNF613, ARL4C, CD44, SGK3, TNS1, CHAC1, ID1,
TNFSF10, KLF4, FOSL2, PCDHGA5, PGM2L1, ZNF35, REPS2, PRDM1, RNF144B, CLU, ENPP2, SATB1, SMAD7, ZNF184, ZNF616, ZNF549, IGIP, DST, ATF3, KCNMB3, VAV3, CAMK2N1, SRGAP3
